regulation of sodium ion transmembrane transport
Bos taurus, Gene Ontology annotations

Any process that modulates the frequency, rate or extent of sodium ion transmembrane transport.

Identifier: GO:1902305
Synonyms: regulation of sodium ion membrane transport
Parent terms: is a regulation of sodium ion transport; is a regulation of monoatomic cation transmembrane transport
Regulates: regulates sodium ion transmembrane transport
Child terms with annotated genes: negative regulation of sodium ion transmembrane transport (4); positive regulation of sodium ion transmembrane transport (10); regulation of sodium ion export across plasma membrane (7); regulation of sodium ion import across plasma membrane (1); regulation of sodium ion transmembrane transporter activity (3)
Aspect: biological process
Evidence codes: IEA electronic annotation; ISS sequence or structural similarity

Genes annotated directly (1):
- BPIFA1 (BPI fold containing family A member 1): involved in, ISS; IEA

Genes annotated directly: involved in, IEA (7):
SNTA1, CAV3, WNK1, RANGRF, FXYD1, NEDD4L, SCN5A

Further genes annotated to more specific terms (12):
- FXYD5 (FXYD domain containing ion transport regulator 5)
- FXYD7 (FXYD domain containing ion transport regulator 7)
- IGF1 (insulin like growth factor 1)
- SCN1B (sodium voltage-gated channel beta subunit 1)
- FXYD6 (FXYD domain containing ion transport regulator 6)
- ATP1B3 (ATPase Na+/K+ transporting subunit beta 3)
- CHP1 (calcineurin like EF-hand protein 1)
- OSR1 (odd-skipped related transcription factor 1)
- A0AAA9TJD5
- FXYD2 (FXYD domain containing ion transport regulator 2)
- FXYD4 (FXYD domain containing ion transport regulator 4)
- COMMD1 (copper metabolism domain containing 1)
